Signature: Lymphoma_Sriuranpong04_109genes
Species: Homo sapiens
Database: GeneSigDB
Description: Table 3 Partial list of genes with known function that are underrepresented in tumor cells when compared with normal nasopharyngeal epithelium by a supervised class comparison analysis Abbreviations: N  normal nasopharyngeal epithelium; T  tumor.
* Parametric P indicates statistical significance based on univariate F test by supervised class comparison with 2000 random permutations.
? Fold difference of geometric mean is derived from transcript level of each histologically defined cell population in relation to the common
reference
Tissue: Lymphoma
Study organism: Human
Platform: Incyte Genomics
Source paper: PMID 15297395, Table31

Genes (93):
C3, CACNB3, BMP1, CEACAM6, MEIS3, ALDH1A1, KIF13B, MDM2, TFF3, DNALI1, GSTA3, EBNA1BP2, BCL3, RFX2, CCNA1, FKBP1B, IDS, MYO1D, MMP10, FOXJ1, MCC, SLC27A2, LILRB5, PDE8B, RRAD,
BCL6, CFB, AMY2B, CLMN, SLC26A4, COL8A1, MBTPS1, C4A, ERBB3, CLDN7, HPS3, KLF4, CYP2J2, MITF, VWA5A, RHOBTB1, RARRES1, TLE2, NME5, LTF, MUC1, ELF3, SAA2, CDK10, SERPINB3,
SLC22A4, CIB1, CP, KRT7, ZNF76, IL1R1, CES1, TUBB, GALNS, DRC4, CACNG3, S100P, CCN2, RAMP2, TGFBR3, CDC16, SCNN1A, CLDN10, AXIN2, EPHA2, MGLL, MYD88, CASP10, MEIS1, SELENBP1,
INHBB, CAST, PRKCZ, ATP10B, SERPINB6, NUMB, C5AR1, TACSTD2, CES2, PIGR, PTPRU, PFN2, RALB, MUC5B, PTPRZ1, CAPN3, SLC13A2, ZNF204P
